Set: positive regulation of nucleic acid-templated transcription (GO:1903508)
Species: Caenorhabditis elegans
Database: WormEnrichr library GO Biological Process 2018
Set type: genes annotated to a Gene Ontology biological process

Genes (29):
- nfyb-1 (Nuclear transcription factor Y subunit nfyb-1)
- mdt-15 (Mediator of RNA polymerase II transcription subunit 15)
- che-1 (C2H2-type domain-containing protein;Transcription factor che-1)
- ceh-20 (Homeobox protein ceh-20)
- npp-2 (Nuclear pore complex protein Nup85)
- skp-1 (mammalian SKIP (Ski interacting protein) homolog)
- lin-39 (Homeobox protein lin-39)
- myrf-1 (Myelin regulatory factor homolog 1, N-terminal)
- ZK973.9 (SS18 N-terminal domain-containing protein)
- ztf-3 (C2H2-type domain-containing protein)
- cfp-1 (CXXC-type zinc finger protein 1)
- Y56A3A.28 (C2H2-type domain-containing protein)
- npp-20 (Protein SEC13 homolog)
- tag-243 (Costars domain-containing protein)
- xpd-1 (General transcription and DNA repair factor IIH helicase subunit XPD)
- wbp-2 (GRAM domain-containing protein)
- fos-1 (Transcription factor fos-1)
- ttx-3 (LIM/homeobox protein ttx-3)
- zfh-2 (Zinc Finger and Homeobox;Zinc finger homeobox protein 4;Zinc finger protein)
- rde-8 (RNase NYN domain-containing protein)
- hlh-8 (Twist-related protein)
- egl-44 (TEA domain-containing protein;Transcription enhancer factor-like protein egl-44)
- zfp-2 (Zinc finger protein zfp-2)
- C18B2.4 (GRAM domain-containing protein)
- ama-1 (DNA-directed RNA polymerase II subunit RPB1)
- him-6 (RecQ-like DNA helicase blm-1)
- tbp-1 (TATA-box-binding protein)
- F36F2.1 (Actin-binding Rho-activating protein)
- myrf-2 (Myelin regulatory factor homolog 2, N-terminal)
